Organism: Sus scrofa
Source: miEAA, miRBase Seed family mature

microRNAs (1):
- ssc-miR-95

microRNA set: UCAACGG
